# positive regulation of DNA N-glycosylase activity (GO:1902546)

Organism: Mus musculus
Source: miEAA, GO Annotations indirect mature

microRNAs (13):
- mmu-miR-1195
- mmu-miR-1199-5p
- mmu-miR-1b-5p
- mmu-miR-3082-5p
- mmu-miR-3089-5p
- mmu-miR-466b-3p
- mmu-miR-466c-3p
- mmu-miR-466m-3p
- mmu-miR-466o-3p
- mmu-miR-466p-3p
- mmu-miR-5135
- mmu-miR-759
- mmu-miR-876-5p
